Organism: Rattus norvegicus
Source: Rat Genome Database disease ontology annotations
Further genes annotated only to more specific terms: 613
Evidence codes: ISO sequence orthology

Genes annotated directly (13):
- Cyp2d4 (cytochrome P450, family 2, subfamily d, polypeptide 4): ISO from CTD PMID:16000684
- Drd2 (dopamine receptor D2): ISO from CTD PMID:11198054
- Drd3 (dopamine receptor D3): ISO from CTD PMID:19506579
- Ftl1 (ferritin light chain 1): ISO PMID:11438811
- Htr2a (5-hydroxytryptamine receptor 2A): ISO from CTD PMID:18480698
- Micu1 (mitochondrial calcium uptake 1): ISO from CTD PMID:24336167
- Pde8b (phosphodiesterase 8B): ISO from CTD PMID:20085714
- Pdgfb (platelet derived growth factor subunit B): ISO from CTD PMID:25938945
- Pdgfrb (platelet derived growth factor receptor beta): ISO from CTD PMID:25938945
- Prl (prolactin): ISO from CTD PMID:7214106
- Slc19a3 (solute carrier family 19 member 3): ISO from CTD PMID:19387023
- Slc20a2 (solute carrier family 20 member 2): ISO from CTD PMID:25938945
- Xpr1 (xenotropic and polytropic retrovirus receptor 1): ISO from CTD PMID:25938945

Disease: basal ganglia disease
A brain disease that is characterized by dysfunctional movement, located in basal ganglia that has material basis in diseased components of the basal ganglia and associated neural circuits.
Identifier: DOID:679
Synonyms: basal ganglia diseases; Basal Ganglia Disorder; basal ganglia disorders; Extrapyramidal Disorder; Extrapyramidal Disorders; Lenticulostriate Disorder
Parent terms: is a brain disease
Child terms with annotated genes: biotin-responsive basal ganglia disease (1); basal ganglia calcification (28); syndromic X-linked intellectual disability 5 (2); Parkinsonism (390); childhood-onset dystonia with optic atrophy and basal ganglia abnormalities (1); Woodhouse-Sakati syndrome (1); basal ganglia cerebrovascular disease (2); Gilles de la Tourette syndrome (13); Huntington's disease (146); pantothenate kinase-associated neurodegeneration (4); Meige syndrome (1); multiple system atrophy (36); progressive supranuclear palsy (11); Wilson disease (45); Dystonia Musculorum Deformans (4); frontotemporal dementia (52)
